intestinal obstruction
Xenopus tropicalis, Alliance of Genome Resources disease annotations

Any impairment, arrest, or reversal of the normal flow of INTESTINAL CONTENTS toward the ANAL CANAL.

Identifier: DOID:8437
Synonyms: intestinal obstructions
Parent terms: is a intestinal disease
Child terms with annotated genes: cystic fibrosis (137); ileus (47); intestinal volvulus (1)
Evidence codes: IEA electronic annotation

Associated genes (29):
- azgp1 (provisional) (alpha-2-glycoprotein 1, zinc-binding (provisional)): implicated via orthology, IEA based on HFE (Hsa)
- ednrb (endothelin receptor type B): implicated via orthology, IEA based on Ednrb (Rno)
- il10 (interleukin 10): marker via orthology, IEA based on Il10 (Rno)
- LOC100490728 (major histocompatibility complex class I-related gene protein-like): implicated via orthology, IEA based on HFE (Hsa)
- mhc1-uaa (major histocompatibility complex, class I, UA alpha chain): implicated via orthology, IEA based on HFE (Hsa)
- mhc1-uba1.2 (major histocompatibility complex, class 1, UB alpha chain, subfamily 1, member 2): implicated via orthology, IEA based on HFE (Hsa)
- mhc1-uba12 (major histocompatibility complex, class 1, UB alpha chain, subfamily 12): implicated via orthology, IEA based on HFE (Hsa)
- mhc1-uba13 (major histocompatibility complex, class 1, UB alpha chain, subfamily 13, member 1): implicated via orthology, IEA based on HFE (Hsa)
- mhc1-uba13.2 (major histocompatibility complex, class 1, UB alpha chain, subfamily 13, member 2): implicated via orthology, IEA based on HFE (Hsa)
- mhc1-uba13.3 (major histocompatibility complex, class 1, UB alpha chain, subfamily 13, member 3): implicated via orthology, IEA based on HFE (Hsa)
- mhc1-uba13.4 (major histocompatibility complex, class 1, UB alpha chain, subfamily 13, member 4): implicated via orthology, IEA based on HFE (Hsa)
- mhc1-uba14 (major histocompatibility complex, class 1, UB alpha chain, subfamily 14): implicated via orthology, IEA based on HFE (Hsa)
- mhc1-uba15 (major histocompatibility complex, class 1, UB alpha chain, subfamily 15): implicated via orthology, IEA based on HFE (Hsa)
- mhc1-uba16 (major histocompatibility complex, class 1, UB alpha chain, subfamily 16, member 1): implicated via orthology, IEA based on HFE (Hsa)
- mhc1-uba16.2 (major histocompatibility complex, class 1, UB alpha chain, subfamily 16 member 2): implicated via orthology, IEA based on HFE (Hsa)
- mhc1-uba16.3 (major histocompatibility complex, class 1, UB alpha chain, subfamily 16, member 3): implicated via orthology, IEA based on HFE (Hsa)
- mhc1-uba2.2 (major histocompatibility complex, class 1, UB alpha chain, subfamily 2, member 2): implicated via orthology, IEA based on HFE (Hsa)
- mhc1-uba4 (major histocompatibility complex, class 1, UB alpha chain, subfamily 4): implicated via orthology, IEA based on HFE (Hsa)
- mhc1-uba5 (major histocompatibility complex, class 1, UB alpha chain, subfamily 5): implicated via orthology, IEA based on HFE (Hsa)
- mhc1-uba6 (major histocompatibility complex, class 1, UB alpha chain, subfamily 6, member 1): implicated via orthology, IEA based on HFE (Hsa)
- mhc1-uba7.2 (major histocompatibility complex, class 1, UB alpha chain, subfamily 7, member 2): implicated via orthology, IEA based on HFE (Hsa)
- mhc1-uba7.3 (major histocompatibility complex, class 1, UB alpha chain, subfamily 7, member 3): implicated via orthology, IEA based on HFE (Hsa)
- mhc1-uba7.4 (major histocompatibility complex, class 1, UB alpha chain, subfamily 7, member 4): implicated via orthology, IEA based on HFE (Hsa)
- mhc1-uba7.5 (major histocompatibility complex, class 1, UB alpha chain, subfamily 7, member 5): implicated via orthology, IEA based on HFE (Hsa)
- mhc1-uba7.6 (major histocompatibility complex, class 1, UB alpha chain, subfamily 7, member 6): implicated via orthology, IEA based on HFE (Hsa)
- mhc1-uca (major histocompatibility complex, class 1, UC alpha chain): implicated via orthology, IEA based on HFE (Hsa)
- mhc1-uda (major histocompatibility complex, class 1, UD alpha chain): implicated via orthology, IEA based on HFE (Hsa)
- mr1l (major histocompatibility complex, class I-related like): implicated via orthology, IEA based on HFE (Hsa)
- ptgs2 (prostaglandin-endoperoxide synthase 2): marker via orthology, IEA based on Ptgs2 (Rno)

Further genes annotated to more specific terms (127):
muc5ac, nup35, myl9, LOC100496055, hspa1l, clca1.3, cd40lg, hsp70, rrm2b, c5, sgo1, faslg, edem1, nos1, acta2, LOC100498223, LOC100485197, gclc, LOC105946710, adrb2, LOC101732468, clcn2, LOC100495470, LOC105946938, abcb5,
slc26a9, bpil, chrm3, tlr9, ccr2, tgfb1, lep, LOC100488536, sftpa, mylk, slc6a14, slc6a14.2, prss1, LOC100485356, il9, abcb1l.2, slc9a3, spry2, LOC100492329, hmox1, LOC100494460, il1b, clca2, ptx3, sftpc,
ctss, muc2, nos3, gstm1, clca4, hbe1, sftpb, LOC100494132, cxcr3.2, timp1, il6, abcb1 (provisional), LOC100497756, LOC116406858, tnf, csf3r, muc1, cftr, fcgr1, hbg2, serpina3, mbl2, XB5952892, scnn1b, tnfrsf1a,
abcb11, flna, LOC100496716, LOC100490280, myh11, XB5745823, hspd1, fcrla, LOC100485405, il18bp, lta, edn1, abcc4, try10, fgfr2, tlx2, cd14, il18, igf1, epx, mif, clca1.2, mmp9.2, mpo, LOC100485969,
hspa1b, ccl4, fcrlb, gucy2c, LOC100494747, ppara, pten, hbe1.2, abcb11.2, clca1, LOC108647333, erbb3, bglap, kit, cyp1a1, gc, gstt1, LOC100498375, ins, fas, LOC101735171, nos2, adrb1, scnn1a, XB5960289,
LOC116406860, lmod1
